pleuro-pericardial folds
Mus musculus, Alliance of Genome Resources curated wild-type expression

Identifier: EMAPA:17706
Parent terms: part of diaphragm
Aspect: anatomical structure

Genes expressed here (3):
- Fap (fibroblast activation protein): (TS23, RNA in situ) PMID:21267068
- Pygm (muscle glycogen phosphorylase): (TS23, RNA in situ) PMID:21267068
- Upk3b (uroplakin 3B): (TS24, RNA in situ) PMID:25389758
